# VCP

Organism: Homo sapiens
Source: Harmonizome dataset NURSA Protein-Protein Interactions
Set type: interacting protein
Association: protein-protein associations by co-occurrence of proteins in complexes recovered using IP-MS
Measurement: protein complex by immuno-precipitation followed by mass spectrometry

valosin containing protein. The protein encoded by this gene is a member of a family that includes putative ATP-binding proteins involved in vesicle transport and fusion, 26S proteasome function, and assembly of peroxisomes. This protein, as a structural protein, is associated with clathrin, and heat-shock protein Hsc70, to form a complex. It has been implicated in a number of cellular events that are regulated during mitosis, including homotypic membrane fusion, spindle pole body function, and ubiquitin-dependent protein degradation. [provided by RefSeq, Jul 2008] (NCBI Entrez Gene Database, 7415)

Genes (5):
- RPRD1A (regulation of nuclear pre-mRNA domain containing 1A)
- ACTR1A (actin related protein 1A)
- CDC42BPA (CDC42 binding protein kinase alpha)
- CDC23 (cell division cycle 23)
- STAP2 (signal transducing adaptor family member 2)

Link: http://www.ncbi.nlm.nih.gov/gene/7415
